Transcription factor: ZBTB14 (zinc finger and BTB domain containing 14)
Species: Homo sapiens
Database: TransmiR v3, ChIP-seq

Level 1: binding at a predicted promoter (88):
hsa-mir-6810, hsa-mir-6770-1, hsa-mir-6782, hsa-mir-7-3, hsa-mir-330, hsa-mir-3671, hsa-mir-6511b-1, hsa-mir-6511a-1, hsa-mir-2467, hsa-mir-4734, hsa-mir-4440, hsa-mir-3150a, hsa-mir-1180, hsa-mir-190a, hsa-mir-548aq, hsa-mir-6880, hsa-mir-943, hsa-mir-1225, hsa-mir-548ac, hsa-mir-4731, hsa-mir-4741, hsa-mir-3180-1, hsa-mir-639, hsa-mir-3944, hsa-mir-12125,
hsa-mir-613, hsa-mir-342, hsa-mir-4485, hsa-mir-661, hsa-mir-4746, hsa-mir-4505, hsa-mir-4515, hsa-mir-3650, hsa-mir-3180-4, hsa-mir-146b, hsa-mir-4488, hsa-mir-6730, hsa-mir-1303, hsa-mir-648, hsa-mir-3658, hsa-mir-12128, hsa-mir-6131, hsa-mir-12115, hsa-mir-1843, hsa-mir-922, hsa-mir-130b, hsa-mir-1184-1, hsa-mir-4722, hsa-mir-4793, hsa-mir-3180-5,
hsa-mir-6776, hsa-mir-5089, hsa-mir-548v, hsa-mir-7112, hsa-mir-4745, hsa-mir-3940, hsa-mir-7-1, hsa-mir-5693, hsa-mir-12136, hsa-mir-6511a-2, hsa-mir-12114, hsa-mir-3180-3, hsa-mir-4726, hsa-mir-5684, hsa-mir-551a, hsa-mir-604, hsa-mir-3908, hsa-mir-12135, hsa-mir-5188, hsa-mir-425, hsa-mir-6835, hsa-mir-6770-2, hsa-mir-191, hsa-mir-3180-2, hsa-mir-760,
hsa-mir-101-1, hsa-mir-6770-3, hsa-mir-301b, hsa-mir-938, hsa-mir-3921, hsa-mir-4767, hsa-mir-640, hsa-mir-6129, hsa-mir-4441, hsa-mir-1199, hsa-mir-4747, hsa-mir-10399, hsa-mir-10400

Level 2: binding at a promoter supported by high-throughput data (117):
hsa-mir-1244-1 hsa-mir-1254-1 hsa-mir-1266 hsa-mir-1273c hsa-mir-1278 hsa-mir-1284 hsa-mir-1292 hsa-mir-1293 hsa-mir-1296 hsa-mir-1306 hsa-mir-1322 hsa-mir-151a hsa-mir-185 hsa-mir-1908 hsa-mir-1914 hsa-mir-28 hsa-mir-2909 hsa-mir-29b-2 hsa-mir-29c hsa-mir-30b hsa-mir-30d hsa-mir-3115 hsa-mir-3132 hsa-mir-3138 hsa-mir-3139
hsa-mir-3165 hsa-mir-3173 hsa-mir-324 hsa-mir-340 hsa-mir-3618 hsa-mir-3620 hsa-mir-3621 hsa-mir-3679 hsa-mir-3680-1 hsa-mir-3684 hsa-mir-3926-1 hsa-mir-3935 hsa-mir-3936 hsa-mir-4263 hsa-mir-4326 hsa-mir-4422 hsa-mir-4444-1 hsa-mir-4469 hsa-mir-4470 hsa-mir-4499 hsa-mir-449a hsa-mir-449b hsa-mir-449c hsa-mir-4523 hsa-mir-4535
hsa-mir-4633 hsa-mir-4668 hsa-mir-4681 hsa-mir-4688 hsa-mir-4707 hsa-mir-4714 hsa-mir-4720 hsa-mir-4738 hsa-mir-4744 hsa-mir-4774 hsa-mir-4777 hsa-mir-4779 hsa-mir-4782 hsa-mir-4799 hsa-mir-491 hsa-mir-5000 hsa-mir-548a-3 hsa-mir-548al hsa-mir-548ar hsa-mir-548n hsa-mir-558 hsa-mir-5585 hsa-mir-5699 hsa-mir-574 hsa-mir-586
hsa-mir-590 hsa-mir-600 hsa-mir-601 hsa-mir-607 hsa-mir-6070 hsa-mir-6079 hsa-mir-6132 hsa-mir-619 hsa-mir-625 hsa-mir-626 hsa-mir-634 hsa-mir-647 hsa-mir-6513 hsa-mir-6726 hsa-mir-6755 hsa-mir-6767 hsa-mir-6772 hsa-mir-6779 hsa-mir-6786 hsa-mir-6792 hsa-mir-6800 hsa-mir-6808 hsa-mir-6813 hsa-mir-6816 hsa-mir-6818
hsa-mir-6848 hsa-mir-6866 hsa-mir-6869 hsa-mir-6871 hsa-mir-6876 hsa-mir-6882 hsa-mir-7108 hsa-mir-7150 hsa-mir-7161 hsa-mir-762 hsa-mir-8063 hsa-mir-8075 hsa-mir-941-1 hsa-mir-941-2 hsa-mir-941-3 hsa-mir-941-4 hsa-mir-941-5
